Organism: Homo sapiens
Source: Rat Genome Database disease ontology annotations
Evidence codes: EXP inferred from experiment; IAGP association of genotype and phenotype; ISS sequence or structural similarity

Genes annotated directly (3):
- IRF6 (interferon regulatory factor 6): EXP from CTD PMID:16211254; IAGP from ClinVar; IAGP from ClinVar PMID:12219090; 11 more
- GRHL3 (grainyhead like transcription factor 3): ISS from MouseDO
- CACNA1E (calcium voltage-gated channel subunit alpha1 E): IAGP from ClinVar PMID:17660294

Further genes annotated to more specific terms (1):
CFAP57

Disease: Van der Woude syndrome
A syndrome characterized by the combination of lower lip pits, cleft lip with or without cleft palate and cleft palate alone.
Identifier: DOID:0060239
Synonyms: Cleft lip and-or palate with mucous cysts of lower lip; Lip pit syndrome; LPS; PIT; VDWS
Parent terms: is a syndrome; is a cleft palate; is a Cysts; is a Multiple Abnormalities; is a cleft lip
Child terms with annotated genes: Van der Woude Syndrome 2 (2); Van der Woude Syndrome 1 (3)
